Phoca vitulina: curated Gene Ontology annotations
Source: UniProt-GOA
Evidence codes: ISS sequence or structural similarity

11-cis retinal binding (molecular function, GO:0005502)
- RHO (Rhodopsin): enables, ISS

G protein-coupled photoreceptor activity (molecular function, GO:0008020)
- RHO: enables, ISS

NADH dehydrogenase (ubiquinone) activity (molecular function, GO:0008137)
- MT-ND4L (NADH-ubiquinone oxidoreductase chain 4L): enables, ISS
- MT-ND6 (NADH-ubiquinone oxidoreductase chain 6): enables, ISS
- MT-ND3 (NADH-ubiquinone oxidoreductase chain 3): enables, ISS
- MT-ND2 (NADH-ubiquinone oxidoreductase chain 2): enables, ISS
- MT-ND4 (NADH-ubiquinone oxidoreductase chain 4): enables, ISS

cytochrome-c oxidase activity (molecular function, GO:0004129)
- MT-CO1 (Cytochrome c oxidase subunit 1): enables, ISS; contributes to, ISS
- MT-CO3 (Cytochrome c oxidase subunit 3): enables, ISS
- MT-CO2 (Cytochrome c oxidase subunit 2): enables, ISS; contributes to, ISS

nitrite reductase activity (molecular function, GO:0098809)
- MB (Myoglobin): enables, ISS

oxygen carrier activity (molecular function, GO:0005344)
- MB: enables, ISS

peroxidase activity (molecular function, GO:0004601)
- MB: enables, ISS

protein homodimerization activity (molecular function, GO:0042803)
- APOA1 (Apolipoprotein A-I): enables, ISS

proton channel activity (molecular function, GO:0015252)
- MT-ATP6 (ATP synthase F(0) complex subunit a): enables, ISS

G protein-coupled opsin signaling pathway (biological process, GO:0016056)
- RHO: involved in, ISS

T cell differentiation (biological process, GO:0030217)
- LEP (Leptin): involved in, ISS

T-helper 17 cell lineage commitment (biological process, GO:0072540)
- IL6 (Interleukin-6): involved in, ISS

absorption of visible light (biological process, GO:0016038)
- RHO: involved in, ISS

activation of protein kinase C activity (biological process, GO:1990051)
- LEP: involved in, ISS

bone growth (biological process, GO:0098868)
- LEP: involved in, ISS

cellular response to leptin stimulus (biological process, GO:0044320)
- LEP: involved in, ISS

glucose homeostasis (biological process, GO:0042593)
- IL6: involved in, ISS

hepatocyte proliferation (biological process, GO:0072574)
- IL6: involved in, ISS

interleukin-6-mediated signaling pathway (biological process, GO:0070102)
- IL6: involved in, ISS

intestinal absorption (biological process, GO:0050892)
- LEP: involved in, ISS

leptin-mediated signaling pathway (biological process, GO:0033210)
- LEP: involved in, ISS

liver regeneration (biological process, GO:0097421)
- IL6: involved in, ISS

mitochondrial electron transport, NADH to ubiquinone (biological process, GO:0006120)
- MT-ND6: involved in, ISS
- MT-ND3: involved in, ISS
- MT-ND4: involved in, ISS

mitochondrial respiratory chain complex I assembly (biological process, GO:0032981)
- MT-ND6: involved in, ISS
- MT-ND4: involved in, ISS

negative regulation of D-glucose import across plasma membrane (biological process, GO:0046325)
- LEP: involved in, ISS

negative regulation of appetite by leptin-mediated signaling pathway (biological process, GO:0038108)
- LEP: involved in, ISS

negative regulation of autophagy (biological process, GO:0010507)
- LEP: involved in, ISS

phagocytosis (biological process, GO:0006909)
- LEP: involved in, ISS

phototransduction, visible light (biological process, GO:0007603)
- RHO: involved in, ISS

positive regulation of MAPK cascade (biological process, GO:0043410)
- LEP: involved in, ISS

positive regulation of T cell proliferation (biological process, GO:0042102)
- LEP: involved in, ISS

positive regulation of TOR signaling (biological process, GO:0032008)
- LEP: involved in, ISS

positive regulation of interleukin-12 production (biological process, GO:0032735)
- LEP: involved in, ISS

positive regulation of interleukin-6 production (biological process, GO:0032755)
- LEP: involved in, ISS

positive regulation of interleukin-8 production (biological process, GO:0032757)
- LEP: involved in, ISS

positive regulation of p38MAPK cascade (biological process, GO:1900745)
- LEP: involved in, ISS

positive regulation of phosphatidylinositol 3-kinase/protein kinase B signal transduction (biological process, GO:0051897)
- LEP: involved in, ISS

positive regulation of receptor signaling pathway via JAK-STAT (biological process, GO:0046427)
- LEP: involved in, ISS

positive regulation of receptor signaling pathway via STAT (biological process, GO:1904894)
- IL6: involved in, ISS

positive regulation of tumor necrosis factor production (biological process, GO:0032760)
- LEP: involved in, ISS

prostaglandin secretion (biological process, GO:0032310)
- LEP: involved in, ISS

proton motive force-driven ATP synthesis (biological process, GO:0015986)
- MT-ATP6: involved in, ISS

proton transmembrane transport (biological process, GO:1902600)
- MT-ATP6: involved in, ISS

regulation of angiogenesis (biological process, GO:0045765)
- LEP: involved in, ISS

regulation of bone remodeling (biological process, GO:0046850)
- LEP: involved in, ISS

regulation of brown fat cell differentiation (biological process, GO:0090335)
- LEP: involved in, ISS

regulation of cell cycle (biological process, GO:0051726)
- LEP: involved in, ISS

regulation of cytokine production involved in inflammatory response (biological process, GO:1900015)
- LEP: involved in, ISS

regulation of endothelial cell proliferation (biological process, GO:0001936)
- LEP: involved in, ISS

regulation of glucagon secretion (biological process, GO:0070092)
- IL6: involved in, ISS

regulation of insulin secretion (biological process, GO:0050796)
- IL6: involved in, ISS

regulation of natural killer cell activation (biological process, GO:0032814)
- LEP: involved in, ISS

regulation of natural killer cell mediated cytotoxicity (biological process, GO:0042269)
- LEP: involved in, ISS

regulation of natural killer cell proliferation (biological process, GO:0032817)
- LEP: involved in, ISS

regulation of nitric-oxide synthase activity (biological process, GO:0050999)
- LEP: involved in, ISS

removal of superoxide radicals (biological process, GO:0019430)
- MB: involved in, ISS

respiratory chain complex IV assembly (biological process, GO:0008535)
- MT-CO3: involved in, ISS

response to activity (biological process, GO:0014823)
- IL6: involved in, ISS

sexual reproduction (biological process, GO:0019953)
- LEP: involved in, ISS

transducin-mediated opsin signaling pathway (biological process, GO:0141190)
- RHO: involved in, ISS

vascular endothelial growth factor production (biological process, GO:0010573)
- IL6: involved in, ISS

cytoplasm (cellular component, GO:0005737)
- MX1 (Interferon-induced GTP-binding protein Mx1): located in, ISS
- SRY (Sex-determining region Y protein): located in, ISS

early endosome (cellular component, GO:0005769)
- APOA5 (Apolipoprotein A-V): located in, ISS

extracellular region (cellular component, GO:0005576)
- APOC2 (Apolipoprotein C-II): located in, ISS
- APOA1: located in, ISS
- APOC1 (Apolipoprotein C-I): located in, ISS
- APOA4 (Apolipoprotein A-IV): located in, ISS
- APOA5: located in, ISS
- APOC3 (Apolipoprotein C-III): located in, ISS
- IL6: located in, ISS
- LEP: located in, ISS
- APOA2 (Apolipoprotein A-II): located in, ISS

late endosome (cellular component, GO:0005770)
- APOA5: located in, ISS

membrane (cellular component, GO:0016020)
- RHO: located in, ISS

mitochondrial inner membrane (cellular component, GO:0005743)
- MT-CO1: located in, ISS
- MT-CO3: located in, ISS
- MT-ND4L: located in, ISS
- MT-CYB (Cytochrome b): located in, ISS
- MT-ND6: located in, ISS
- MT-CO2: located in, ISS
- MT-ND3: located in, ISS
- MT-ND2: located in, ISS
- MT-ND4: located in, ISS

nuclear speck (cellular component, GO:0016607)
- SRY: located in, ISS

nucleus (cellular component, GO:0005634)
- SRY: located in, ISS

photoreceptor disc membrane (cellular component, GO:0097381)
- RHO: located in, ISS

photoreceptor inner segment membrane (cellular component, GO:0060342)
- RHO: located in, ISS

photoreceptor outer segment membrane (cellular component, GO:0042622)
- RHO: located in, ISS

plasma membrane (cellular component, GO:0005886)
- RHO: located in, ISS

proton-transporting ATP synthase complex (cellular component, GO:0045259)
- MT-ATP8 (ATP synthase F(0) complex subunit 8): part of, ISS
- MT-ATP6: part of, ISS

respiratory chain complex I (cellular component, GO:0045271)
- MT-ND4L: part of, ISS

respiratory chain complex IV (cellular component, GO:0045277)
- MT-CO1: part of, ISS
- MT-CO3: part of, ISS
- MT-CO2: part of, ISS

sarcoplasm (cellular component, GO:0016528)
- MB: located in, ISS
